Set: PMC10604902__F1
Species: Homo sapiens
Database: Harmonizome dataset PFOCR Pathway Figure Associations 2024
Description: Oxidative stress from dysregulated NOX activation and mitochondrial dysfunction regulates the signaling pathways involved in initiating and maintaining AF (Pathway Figure Optical Character Recognition, )
Study: PMC10604902
Link: https://pfocr.wikipathways.org/figures/PMC10604902__F1.html
Set type: pathway
Association: protein-pathway associations extracted from figures in published literature
Measurement: association by literature curation

Genes (7):
- CD44 (CD44 molecule (IN blood group))
- CXCL1 (C-X-C motif chemokine ligand 1)
- STAT3 (signal transducer and activator of transcription 3)
- RYR2 (ryanodine receptor 2)
- NOX4 (NADPH oxidase 4)
- CXCR2 (C-X-C motif chemokine receptor 2)
- NOX1 (NADPH oxidase 1)
